GO term: regulation of cellular hyperosmotic salinity response
Species: Sus scrofa
Database: Gene Ontology annotations
Description: Any process that modulates the frequency, rate or extent of cellular hyperosmotic salinity response.
Identifier: GO:1900069
Synonyms: regulation of cellular response to hyperosmotic salt stress
Parent terms: is a regulation of cellular response to osmotic stress; is a regulation of response to salt stress
Regulates: regulates cellular hyperosmotic salinity response
Aspect: biological process
Evidence codes: IEA electronic annotation

Genes annotated directly (3):
- EFHD1 (EF-hand domain family member D1): involved in, IEA
- LETM1 (leucine zipper and EF-hand containing transmembrane protein 1): involved in, IEA
- SLC25A23 (solute carrier family 25 member 23): involved in, IEA
